Set: hsa-miR-20b
Species: Homo sapiens
Database: Harmonizome dataset TargetScan Predicted Nonconserved microRNA Targets
Description: microRNA 20b. microRNAs (miRNAs) are short (20-24 nt) non-coding RNAs that are involved in post-transcriptional regulation of gene expression in multicellular organisms by affecting both the stability and translation of mRNAs. miRNAs are transcribed by RNA polymerase II as part of capped and polyadenylated primary transcripts (pri-miRNAs) that can be either protein-coding or non-coding. The primary transcript is cleaved by the Drosha ribonuclease III enzyme to produce an approximately 70-nt stem-loop precursor miRNA (pre-miRNA), which is further cleaved by the cytoplasmic Dicer ribonuclease to generate the mature miRNA and antisense miRNA star (miRNA*) products. The mature miRNA is incorporated into a RNA-induced silencing complex (RISC), which recognizes target mRNAs through imperfect base pairing with the miRNA and most commonly results in translational inhibition or destabilization of the target mRNA. The RefSeq represents the predicted microRNA stem-loop. [provided by RefSeq, Sep 2009] (NCBI Entrez Gene Database, 574032)
Link: http://www.targetscan.org/cgi-bin/targetscan/vert_70/targetscan.cgi?mirg=hsa-miR-20b
Set type: microRNA
Association: target gene-microRNA associations predicted using nonconserved miRNA seed sequences
Measurement: association by computational motif search

Genes (350):
STARD8, TGM2, ATP12A, C2CD4A, DUSP18, CERCAM, KAZN, NR2E3, TRDN, CNRIP1, MAP10, AUNIP, C18orf32, ZIM3, WWP2, RPL17-C18orf32, RBM34, BTN3A1, AGTPBP1, VPS53, ITSN2, LMOD3, FGL2, MRPL24, TM2D2,
GLO1, MMP3, CHP2, MCHR2, GPATCH2, SUSD1, CXCL6, MMAA, FIGNL1, AP4S1, CNTNAP3, CNTNAP3B, LIN7B, PPP2R1B, GABRA1, CYP2U1, MUC17, MIOS, SPACA4, AGFG1, KLHL2, SDC2, GBP3, SGMS1, SLC12A3,
ZSCAN26, RNF11, GINS4, OLIG1, SERF1A, ABT1, ADAMTSL5, MTPAP, TRIM55, MRPL43, RNASEL, SERF1B, PNPLA4, NIPA1, BBIP1, REEP5, LSM5, XIRP2, RCCD1, GCA, PNPO, PKHD1, SFR1, LTV1, SYT10,
COX8C, BCL2L15, FKBP5, CEP70, NMUR2, C8orf34, ERAP1, MRGPRX3, PTH, DPYD, AGGF1, VCPKMT, PDE1B, CLEC4D, VSX1, TMEM138, SLC11A1, C9orf72, SYT16, MSTO1, TBC1D8B, COMMD6, SLC2A2, RD3, MED17,
RPGR, NPHP3, TMEM192, CAAP1, DLEC1, ZNF74, FNBP1L, PEX16, DPY19L3, GNB4, FAM53A, FBXO31, ANTXR1, EPHA5, STOM, CTSS, NR2C2AP, VWA8, PSG3, NXF1, ADAT2, KRT76, KCNH8, SZT2, CNTN3,
TRAF4, CTSK, MPZL2, ALG6, PCDH15, RNH1, CLEC12B, HIP1R, ABCA10, ZKSCAN4, KRT23, KLK7, C1orf52, UTS2B, SENP1, EDA2R, CTAGE4, IHO1, CTAGE9, EIF2S1, MSR1, PIGM, GNPDA2, FBXL22, BCL10,
NFE2L1, IFIT5, ARHGAP5, SCLT1, PATE2, TMEM154, MYO5C, GNPTAB, CASP8, GGCX, LONP2, ABCG2, PXDN, GALNT3, UFD1, SHTN1, PCDHA7, PCDHA10, PCDHA1, CNOT4, CTAGE6, PCDHAC1, PUDP, ARSL, PCDHAC2,
PCDHA2, ZNF239, RPS6KA5, PCDHA3, GOLM1, PCDHA4, NLRP3, NSD2, BUD23, CAMK2N1, PON2, PCDHA13, ESR1, PCDHA12, PCDHA11, PCDHA6, PCDHA9, PCDHA8, GPCPD1, PCDHA5, HTR5A, F2RL3, SDHAF2, C21orf58, OLFM3,
PDZD11, ANGEL2, MYO10, DORIP1, AHCTF1, ENSA, NFATC2IP, MAGI3, CMTR2, CLXN, TNFRSF10B, NOSTRIN, ZNF12, CYP4V2, ARL13B, APRG1, NAPEPLD, TEX56P, NPL, APOBEC4, GUCY1A1, LRRC10, ZFP3, ADHFE1, PRDM6,
MYO19, SCN2B, PAF1, DMP1, CPNE1, SCARA5, TSEN2, SRGAP2, UBE2B, VPS26A, SPARC, PF4V1, H2AJ, DNAH12, FBXL5, PELO, UCP3, PDGFD, TRIM22, RBM12B, INPP5F, SART1, BDH1, RSAD2, BRWD1,
LAMTOR5, EIF5A2, MICU3, KIAA0319, RNASEH2B, KMT5B, ABRA, TCEAL7, LIAS, MMP23B, ITPRID2, ATP2B1, RFXAP, C16orf89, HRH4, FBXO40, SPECC1, SPIDR, METTL14, CCDC137, FIBIN, APBB2, MVK, PPP3CA, ZNF445,
FCMR, MLC1, COA5, FBLN1, STBD1, CYP4F3, USP9X, ZNF566, SCRN3, SUGP2, MAN1C1, C6orf141, SEMA4D, SLC35F5, SLTM, CHRFAM7A, USP47, PAG1, MRNIP, CHRNA7, AGTR2, LINC01565, PTGER3, TMEM267, HNF4G,
PLEKHG7, VRK1, GPR26, OR7D2, DCUN1D5, NPM1, HESX1, NFATC4, AOPEP, RASSF6, CSDE1, STK33, AGA, ZBTB38, ZNF473, LRRC45, ANKRD28, EEPD1, BTN3A2, CLSTN1, BCL2, ZNF134, LOC100130705, IPO8, ESS2,
C3orf52, KATNAL1, CYBRD1, ZNF671, OR2W5, PTGER4, KBTBD8, WDR33, FEZ2, S1PR2, RBBP7, MOG, LHFPL3, SMAD1, HARS1, P2RY6, DHRS12, C8A, NIBAN1, DNM1L, AADAC, STK11IP, TMEM220, FAM110C, ALDH9A1
